Organism: Mus musculus
Source: Alliance of Genome Resources disease annotations
Evidence codes: IEA electronic annotation; TAS traceable author statement

Associated genes (4):
- Itga2b (integrin alpha 2b): implicated via orthology, IEA based on ITGA2B (Hsa)
- Itga2 (integrin alpha 2): implicated via orthology, IEA based on ITGA2 (Hsa)
- Vwf: implicated, TAS (Vwf<tm1.1Geno>) PMID:27212476 | marker via orthology, IEA based on VWF (Hsa)
- F8 (coagulation factor VIII): marker via orthology, IEA based on F8 (Hsa)

Disease: von Willebrand's disease 2
A von Willebrand's disease characterized by qualitative but not quantitative abnormalities of the VWF protein that has material basis in mutation in the VWF gene which maps to chromosome 12p13.
Identifier: DOID:0060574
Synonyms: type IIA von Willebrand disease; Type IIB von Willebrand Disease; Type IIM von Willebrand Disease; Type IIN von Willebrand Disease; Type II von Willebrand Disease; Von Willebrand disease II
Parent terms: is a von Willebrand's disease
